Set: MP_ABNORMAL_OSTEOBLAST_PROLIFERATION
Species: Mus musculus
Database: MSigDB 2026.2.Mm, Mammalian Phenotype Ontology
Description: anomaly in the ability of osteoblasts to undergo expansion by cell division; osteoblasts are skeletogenic cells that secrete osteoid, are capable of producing mineralized (hydroxyapatite) matrix, are located adjacent to or within osteoid tissue, and arise from the transformation of a preosteoblast cell
Exact source: MP:0030437

Members (17):
- Irs1 (insulin receptor substrate 1)
- Fgfr1 (fibroblast growth factor receptor 1)
- Mtnr1a (melatonin receptor 1A)
- Runx2 (runt related transcription factor 2)
- Runx3 (runt related transcription factor 3)
- Axin2 (axin 2)
- Cthrc1 (collagen triple helix repeat containing 1)
- Notch3 (notch 3)
- Sostdc1 (sclerostin domain containing 1)
- Gja1 (gap junction protein, alpha 1)
- Mir185 (microRNA 185)
- Sh3pxd2b (SH3 and PX domains 2B)
- Htr1b (5-hydroxytryptamine (serotonin) receptor 1B)
- Tnni2 (troponin I, skeletal, fast 2)
- Fzd9 (frizzled class receptor 9)
- Itln1 (intelectin 1 (galactofuranose binding))
- Fgfr2 (fibroblast growth factor receptor 2)
